# regulation of synapse maturation

Organism: Gallus gallus
Source: Gene Ontology annotations
Aspect: biological process
Evidence codes: IEA electronic annotation

Any process that modulates the extent of synapse maturation, the process that organizes a synapse so that it attains its fully functional state.

Genes annotated directly: involved in, IEA (14):
RELN, DISC1, VPS35, DAB1, DLGAP4, YWHAZ, C1QL2, AGO2, SEMA7A, FGF22, ADGRB3, SNX27, CNTNAP1, NEFL

Further genes annotated to more specific terms (3):
- NEUROD2 (neuronal differentiation 2)
- DAB2IP (DAB2 interacting protein)
- NEURL1 (neuralized E3 ubiquitin protein ligase 1)

Identifier: GO:0090128
Parent terms: is a regulation of developmental process; is a regulation of synapse organization
Regulates: regulates synapse maturation
Child terms with annotated genes: positive regulation of synapse maturation (4); negative regulation of synapse maturation (1)
